Organism: Homo sapiens
Source: miEAA, miRTarBase mature

microRNAs (25):
- hsa-miR-665
- hsa-miR-4446-5p
- hsa-miR-1184
- hsa-miR-6738-3p
- hsa-miR-103a-3p
- hsa-miR-1205
- hsa-miR-1260b
- hsa-miR-3156-3p
- hsa-miR-3158-5p
- hsa-miR-3679-3p
- hsa-miR-6885-3p
- hsa-miR-188-3p
- hsa-miR-545-3p
- hsa-miR-6826-3p
- hsa-miR-17-3p
- hsa-miR-6876-3p
- hsa-miR-1260a
- hsa-miR-183-5p
- hsa-miR-3127-3p
- hsa-miR-626
- hsa-miR-5582-5p
- hsa-miR-16-5p
- hsa-miR-583
- hsa-miR-107
- hsa-miR-6756-3p

microRNA set: GCC1
